Organism: Saccharomyces cerevisiae S288C
Source: Gene Ontology annotations
Aspect: cellular component
Evidence codes: IDA direct assay; IMP mutant phenotype

Genes annotated directly (4):
- RCF1: part of, IDA PMID:22310663; IDA PMID:22342701; IDA PMID:22405070
- RCF2 (Rcf2p): part of, IDA PMID:22310663; IDA PMID:22342701
- COX26 (Cox26p): part of, IDA PMID:27091403
- HAP4 (transcription factor HAP4): part of, IMP PMID:21108829

Further genes annotated to more specific terms (51):
- SDH2 (succinate dehydrogenase iron-sulfur protein subunit SDH2)
- RIP1 (ubiquinol--cytochrome-c reductase catalytic subunit RIP1)
- SDH9 (succinate dehydrogenase SDH9)
- ATP14 (F1F0 ATP synthase subunit h)
- ATP7 (F1F0 ATP synthase subunit d)
- ATP18 (F1F0 ATP synthase subunit i)
- ATP6 (F1F0 ATP synthase subunit a)
- QCR2 (ubiquinol--cytochrome-c reductase subunit 2)
- COX2 (cytochrome c oxidase subunit 2)
- ATP17 (F1F0 ATP synthase subunit f)
- COX3 (cytochrome c oxidase subunit 3)
- AI5_ALPHA (intron-encoded DNA endonuclease aI5 alpha)
- COX6 (cytochrome c oxidase subunit VI)
- AI3 (intron-encoded DNA endonuclease aI3)
- AI4 (intron-encoded DNA endonuclease aI4)
- COB (cytochrome b)
- COX5B (cytochrome c oxidase subunit Vb)
- SDH4 (succinate dehydrogenase membrane anchor subunit SDH4)
- COX5A (cytochrome c oxidase subunit Va)
- QCR6 (ubiquinol--cytochrome-c reductase subunit 6)
- COR1 (ubiquinol--cytochrome-c reductase subunit COR1)
- ATP8 (F1F0 ATP synthase subunit 8)
- ATP3 (F1F0 ATP synthase subunit gamma)
- COX12 (cytochrome c oxidase subunit VIb)
- MCO10 (Mco10p)
- SHH4 (protein SHH4)
- ATP1 (F1F0 ATP synthase subunit alpha)
- ATP4 (F1F0 ATP synthase subunit 4)
- COX4 (cytochrome c oxidase subunit IV)
- COX9 (cytochrome c oxidase subunit VIIa)
- ATP16 (F1F0 ATP synthase subunit delta)
- ATP5 (F1F0 ATP synthase subunit 5)
- QCR7 (ubiquinol--cytochrome-c reductase subunit 7)
- TIM11 (F1F0 ATP synthase subunit e)
- SDH3 (succinate dehydrogenase cytochrome b subunit SDH3)
- COX13 (cytochrome c oxidase subunit VIa)
- QCR8 (ubiquinol--cytochrome-c reductase subunit 8)
- MTC3 (Mtc3p)
- ATP19 (F1F0 ATP synthase subunit k)
- ATP15 (F1F0 ATP synthase subunit epsilon)
- QCR10 (ubiquinol--cytochrome-c reductase subunit 10)
- COX8 (cytochrome c oxidase subunit VIII)
- OLI1 (F0 ATP synthase subunit c)
- COX1 (cytochrome c oxidase subunit 1)
- CYT1 (ubiquinol--cytochrome-c reductase catalytic subunit CYT1)
- ATP2 (F1F0 ATP synthase subunit beta)
- COX7 (cytochrome c oxidase subunit VII)
- SHH3 (protein SHH3)
- SDH1 (succinate dehydrogenase flavoprotein subunit SDH1)
- ATP20 (F1F0 ATP synthase subunit g)
- QCR9 (ubiquinol--cytochrome-c reductase subunit 9)

GO term: respiratory chain complex
Any protein complex that is part of a respiratory chain.
Identifier: GO:0098803
Synonyms: respirasome
Parent terms: is a protein-containing complex
Child terms with annotated genes: proton-transporting ATP synthase complex (18); respiratory chain complex II (succinate dehydrogenase) (7); respiratory chain complex III (10); respiratory chain complex IV (17)
